Gene-disease associations from all sources, text mining included, DisGeNET
Organism: Homo sapiens
Each line gives the genes, then the name.

IL1A, IL1B -> Monogenic autoinflammatory syndrome
TNFRSF8, TP53, CD274, LINC01194 -> Monomorphic Post-Transplant Lymphoproliferative Disorder
KNTC1 -> Mononeuritis
DSP, IDH1, IDH2, MPO -> Mononeuritis Multiplex
BCHE, PLAT -> Monoparesis
SSX2, SS18, SYT1, CD38 -> Monophasic Synovial Sarcoma
CGA -> Monoplegia
POMC -> Monoplegic Cerebral Palsy
POMC -> Monoplegic Infantile Cerebral Palsy
TCTN3 -> Monorchism
CTNND2, SEMA5A -> Monosomy 5p
KRAS, NRAS, SRSF2, SAMD9L, MLSM7 -> Monosomy 7 of Bone Marrow
FMR1, DGKH -> Mood instability
HMBS -> Moody (finding)
NHS -> Moon's molar teeth
FLT4, PKD2L1 -> Moral Injury
MVK -> Morbilliform rash
CPAMD8 -> Morgagnian cataract
OPA1, PAX2, PAX6, DNM1L, TMEM237 -> Morning glory anomaly
PAX6, PLXNA2, SMO -> Morning glory syndrome
CHRNG, MYH3 -> Morphological abnormality of the gastrointestinal tract
POLR2F, SOX10 -> Morphological abnormality of the inner ear
FGFR2, MED12, ESRP1, CHD7 -> Morphological abnormality of the semicircular canal
COX8A, COCH -> Morphological abnormality of the vestibule of the inner ear
GZMM -> Morton Neuroma
CNTNAP2, LGI1, NTN1, MEFV -> Morvan syndrome
AR, PGD, NIPBL, DERL2 -> Mosaic Turner syndrome
CHRDL1 -> Mosaic corneal dystrophy
UROD -> Mosaic trisomy 2 syndrome
AFP, MECP2, RECQL4, ENOSF1 -> Mosaic trisomy 8 syndrome
BUB1B, CEP57, APC, BUB1, BUB3 -> Mosaic variegated aneuploidy syndrome
SLC25A42 -> Motheaten muscle fibers
CCK -> Motiloma syndrome
TOR1A, HTT, NPY5R, PROP1, SPAST -> Motor Manifestations
SOD1, VIM, PNPLA6, PRDX3 -> Motor Neuron Disease, Secondary
DRD4, SLC6A3 -> Motor Tic Disorders
HPGD, LMNA, RECQL4, ZMPSTE24, RDH11 -> Mottled pigmentation
KRT5 -> Mottled pigmentation of the trunk and proximal extremities
TWIST2, HSPA4, CD2AP -> Mountain Sickness
TUBB4A, MTPAP -> Movement abnormality of the tongue
